Hdac1 (histone deacetylase 1) (part 1 of 4)
Mus musculus, TFLink, small- and large-scale evidence

Targets (11049):
1500011B03Rik, 1700001O22Rik, 1700010I14Rik, 1700020L13Rik, 1700056E22Rik, 1700064H15Rik, 1810010H24Rik, 1810024B03Rik, 1810049J17Rik, 1810062G17Rik, 2010109A12Rik, 2010315B03Rik, 2210016L21Rik, 2310009B15Rik, 2310022A10Rik, 2310033P09Rik, 2310057M21Rik, 2310061I04Rik, 2410002F23Rik, 2510039O18Rik, 2610318N02Rik, 2700049A03Rik, 2810021J22Rik, 2810408A11Rik, 3110001I22Rik,
3110070M22Rik, 3300002I08Rik, 4833439L19Rik, 4930404H24Rik, 4930408O17Rik, 4930444P10Rik, 4930507D05Rik, 4930519G04Rik, 4930519P11Rik, 4930522L14Rik, 4930524J08Rik, 4930535I16Rik, 4930544D05Rik, 4930550C14Rik, 4930558K02Rik, 4931422A03Rik, 4933406P04Rik, 4933408J17Rik, 4933424G06Rik, 4933427D14Rik, 4933428G20Rik, 4933430I17Rik, 5730522E02Rik, 6030452D12Rik, 6430548M08Rik,
6430550D23Rik, 6820408C15Rik, 9030612E09Rik, 9130008F23Rik, 9130213A22Rik, 9130230L23Rik, 9430015G10Rik, 9430069I07Rik, 9530068E07Rik, 9930022D16Rik, 9930111J21Rik1, 9930111J21Rik2, A130057D12Rik, A330017A19Rik, A4galt, A530064D06Rik, A530084C06Rik, A730061H03Rik, A730071L15Rik, A830005F24Rik, A930002H24Rik, A930003A15Rik, A930033H14Rik, AA474408, Aacs,
Aagab, Aak1, Aamdc, Aamp, Aar2, Aars1, Aars2, Aarsd1, Aasdh, Aasdhppt, Aatf, Aatk, AB124611, Abca1, Abca17, Abca3, Abca5, Abca6, Abca7, Abca8a, Abca8b, Abca9, Abcb10, Abcb1b, Abcb4,
Abcb6, Abcb8, Abcc1, Abcc10, Abcc3, Abcc4, Abcc5, Abcc8, Abcd1, Abcd2, Abcd3, Abcd4, Abce1, Abcf1, Abcf2, Abcf3, Abcg1, Abcg2, Abcg3, Abhd10, Abhd11, Abhd12, Abhd13, Abhd14a, Abhd14b,
Abhd15, Abhd16a, Abhd17b, Abhd18, Abhd2, Abhd3, Abhd4, Abhd5, Abhd8, Abi1, Abi2, Abi3, Abitram, Abl1, Abl2, Ablim1, Ablim2, Abr, Abracl, Abraxas1, Abraxas2, Abt1, Abtb1, Abtb2, Acaa1a,
Acaa2, Acaca, Acacb, Acad10, Acad11, Acad12, Acad8, Acad9, Acadl, Acadm, Acads, Acadsb, Acadvl, Acap3, Acat1, Acat2, Acbd3, Acbd4, Acbd5, Accs, Acd, Acer2, Acer3, Ache, Acin1,
Acly, Aco1, Aco2, Acot11, Acot13, Acot2, Acot4, Acot7, Acot8, Acox1, Acox3, Acp2, Acp6, Acsf3, Acsl1, Acsl3, Acsl4, Acsl5, Acss1, Acss2, Actb, Actg1, Actl6a, Actn1, Actn2,
Actn3, Actn4, Actr10, Actr1b, Actr2, Actr3, Actr3b, Actr6, Actrt3, Acvr1, Acvr1b, Acvr1c, Acvr2a, Acvr2b, Acvrl1, Acy1, Acyp1, Acyp2, Adad1, Adam10, Adam11, Adam15, Adam17, Adam23, Adam33,
Adam8, Adam9, Adamts10, Adamts14, Adamts20, Adamts3, Adamts6, Adamts8, Adamtsl3, Adamtsl4, Adamtsl5, Adap1, Adap2, Adar, Adarb1, Adat1, Adck1, Adck2, Adck5, Adcy2, Adcy3, Adcy7, Adcy9, Add1, Add3,
Adgrb1, Adgrb2, Adgrb3, Adgre1, Adgre4, Adgre5, Adgrg1, Adgrg6, Adgrl1, Adgrl2, Adgrl3, Adh5, Adhfe1, Adipor1, Adipor2, Adk, Adnp, Ado, Adora2b, Adora3, Adpgk, Adprh, Adprm, Adprs, Adra1a,
Adra1b, Adra1d, Adrb2, Adrm1, Adsl, Adss1, Adss2, Aebp2, Aen, Afdn, Aff1, Aff4, Afg1l, Afg2a, Afg3l1, Afg3l2, Afmid, Aftph, Aga, Agap1, Agap3, Agbl3, Agbl5, Agfg1, Agfg2,
Aggf1, Agk, Agl, Agmo, Ago1, Ago2, Ago3, Agpat1, Agpat2, Agpat3, Agpat4, Agpat5, Agps, Agrn, Agrp, Agtpbp1, Agtr1a, Agtrap, Ahctf1, Ahcyl1, Ahcyl2, Ahdc1, Ahi1, Ahnak, Ahrr,
Ahsa1, Ahsa2, AI987944, Aicda, Aida, Aif1, Aifm1, Aifm2, Aifm3, Aig1, Aim2, Aimp1, Aimp2, Aip, Airim, Ajm1, Ajuba, Ak2, Ak3, Ak4, Ak5, Ak6, Ak8, Ak9, Akain1,
Akap1, Akap10, Akap11, Akap12, Akap13, Akap7, Akap8, Akap8l, Akip1, Akirin1, Akirin2, Akna, Akr1a1, Akr1b1, Akr1b10, Akr1b8, Akr7a5, Akt1, Akt1s1, Akt2, Akt3, Aktip, Alad, Alas1, Alcam,
Aldh16a1, Aldh18a1, Aldh1a2, Aldh1a3, Aldh1l1, Aldh1l2, Aldh2, Aldh3a2, Aldh4a1, Aldh6a1, Aldh7a1, Aldh9a1, Aldoa, Aldoc, Alg10, Alg11, Alg12, Alg13, Alg14, Alg2, Alg3, Alg5, Alg6, Alg8, Alg9,
Alkbh1, Alkbh2, Alkbh3, Alkbh4, Alkbh5, Alkbh6, Alkbh7, Alkbh8, Alms1, Alox5ap, Aloxe3, Alpk2, Alpl, Als2, Als2cl, Alx3, Alyref, Alyref2, Amacr, Ambra1, Amd1, Amdhd1, Amdhd2, Amer2, Amer3,
Amfr, Amigo1, Amigo2, Amigo3, Ammecr1l, Amn1, Amotl2, Ampd2, Ampd3, Amz1, Amz2, Anapc10, Anapc11, Anapc13, Anapc15, Anapc16, Anapc2, Anapc4, Anapc5, Anapc7, Ang, Angel2, Angpt1, Angptl2, Angptl4,
Ank, Ank1, Ank2, Ankdd1b, Ankfy1, Ankhd1, Ankib1, Ankle1, Ankle2, Ankmy2, Ankra2, Ankrd10, Ankrd12, Ankrd13a, Ankrd13b, Ankrd13c, Ankrd13d, Ankrd16, Ankrd17, Ankrd24, Ankrd26, Ankrd27, Ankrd28, Ankrd29, Ankrd34a,
Ankrd34b, Ankrd35, Ankrd37, Ankrd39, Ankrd40, Ankrd42, Ankrd46, Ankrd50, Ankrd52, Ankrd54, Ankrd6, Ankrd60, Ankrd9, Anks1, Anks1b, Anks3, Anks6, Ankzf1, Anln, Ano10, Ano4, Ano6, Ano7, Ano8, Anp32a,
Anp32b, Anp32e, Antkmt, Antxr1, Antxr2, Anxa1, Anxa11, Anxa2, Anxa3, Anxa4, Anxa5, Anxa6, Aoah, Aox1, Ap1ar, Ap1g1, Ap1g2, Ap1m1, Ap1s1, Ap1s3, Ap2a1, Ap2a2, Ap2b1, Ap2m1, Ap2s1,
Ap3b1, Ap3d1, Ap3m1, Ap3m2, Ap3s1, Ap3s2, Ap4b1, Ap4e1, Ap4m1, Ap4s1, Ap5b1, Ap5m1, Ap5s1, Ap5z1, Apaf1, Apba1, Apba2, Apba3, Apbb1, Apbb1ip, Apbb2, Apbb3, Apc, Apc2, Apeh,
Apex1, Apex2, Aph1a, Aph1b, Aph1c, Api5, Apip, Aplf, Aplnr, Aplp2, Apmap, Apobec1, Apobec3, Apobr, Apoe, Apoh, Apoo, App, Appbp2, Appl1, Appl2, Aprt, Aptx, Aqp11, Aqp9,
Aqr, Ar, Arap1, Arap2, Arb2a, Arc, Arel1, Arf1, Arf2, Arf3, Arf4, Arf5, Arf6, Arfgap1, Arfgap2, Arfgap3, Arfgef1, Arfgef2, Arfip1, Arfip2, Arfrp1, Arg1, Arhgap1, Arhgap10, Arhgap11a,
Arhgap12, Arhgap15, Arhgap18, Arhgap19, Arhgap20, Arhgap21, Arhgap22, Arhgap23, Arhgap24, Arhgap25, Arhgap26, Arhgap27, Arhgap28, Arhgap29, Arhgap30, Arhgap31, Arhgap32, Arhgap33, Arhgap35, Arhgap39, Arhgap4, Arhgap44, Arhgap45, Arhgap9, Arhgdia,
Arhgdib, Arhgdig, Arhgef1, Arhgef10, Arhgef10l, Arhgef11, Arhgef12, Arhgef16, Arhgef17, Arhgef18, Arhgef2, Arhgef28, Arhgef3, Arhgef37, Arhgef39, Arhgef4, Arhgef40, Arhgef6, Arhgef7, Arid1a, Arid1b, Arid2, Arid3a, Arid3b, Arid4a,
Arid4b, Arid5a, Arid5b, Arih1, Arih2, Ark2c, Ark2n, Arl1, Arl10, Arl11, Arl13b, Arl15, Arl16, Arl2, Arl2bp, Arl4a, Arl4c, Arl5a, Arl5b, Arl5c, Arl6, Arl6ip4, Arl6ip5, Arl6ip6, Arl8a,
Arl8b, Armc10, Armc2, Armc6, Armc7, Armc8, Armc9, Armcx5, Armh1, Armh3, Arnt, Arnt2, Arpc1a, Arpc1b, Arpc3, Arpc4, Arpc5, Arpc5l, Arpin, Arpp19, Arrb1, Arrb2, Arrdc1, Arrdc2, Arrdc3,
Arrdc4, Arsa, Arsb, Arsg, Arsi, Arsk, Art3, Arv1, Arvcf, Asah1, Asap1, Asap2, Asb1, Asb10, Asb13, Asb15, Asb2, Asb3, Asb6, Asb7, Asb8, Ascc1, Ascc2, Ascc3, Ascl1,
Ascl4, Asf1a, Asf1b, Asgr2, Ash1l, Ash2l, Asic1, Asic2, Asic3, Asl, Asns, Asnsd1, Aspa, Asph, Asphd1, Aspm, Aspscr1, Asrgl1, Aste1, Astl, Asxl1, Asxl2, Atad1, Atad2, Atad2b,
Atad3a, Atad5, Atat1, Ate1, Atf1, Atf2, Atf3, Atf4, Atf5, Atf6, Atf7, Atf7ip, Atf7ip2, Atg10, Atg101, Atg12, Atg13, Atg14, Atg16l1, Atg16l2, Atg2a, Atg2b, Atg3, Atg4a, Atg4b,
Atg4d, Atg5, Atg7, Atg9a, Atg9b, Atic, Atl1, Atl2, Atl3, Atm, Atn1, Atoh7, Atoh8, Atosa, Atosb, Atp10a, Atp10d, Atp11a, Atp11b, Atp13a1, Atp13a2, Atp13a3, Atp1a2, Atp1a3, Atp1b1,
Atp1b2, Atp1b3, Atp23, Atp2a2, Atp2a3, Atp2b1, Atp2b2, Atp2b4, Atp2c1, Atp5f1a, Atp5f1b, Atp5f1c, Atp5f1d, Atp5f1e, Atp5if1, Atp5mc1, Atp5mc2, Atp5mc3, Atp5mf, Atp5mg, Atp5mj, Atp5mk, Atp5pb, Atp5pd, Atp5pf,
Atp5po, Atp6ap1, Atp6ap2, Atp6v0a1, Atp6v0a2, Atp6v0b, Atp6v0c, Atp6v0d1, Atp6v1a, Atp6v1b2, Atp6v1c1, Atp6v1d, Atp6v1e1, Atp6v1f, Atp6v1g2, Atp6v1h, Atp7a, Atp7b, Atp8a1, Atp8b2, Atp8b4, Atp8b5, Atp9a, Atp9b, Atpaf1,
Atpaf2, Atpsckmt, Atr, Atraid, Atrip, Atrn, Atrnl1, Atrx, Atxn1, Atxn10, Atxn1l, Atxn2, Atxn2l, Atxn3, Atxn7, Atxn7l1, Atxn7l2, Atxn7l3, Atxn7l3b, AU040320, Auh, Aunip, Aup1, Aurka, Aurkb,
Auts2, Aven, Avl9, Avpi1, AW554918, Axdnd1, Axin1, Axin2, AY074887, Azi2, Azin1, Azin2, B230217C12Rik, B230307C23Rik, B3galnt1, B3galnt2, B3galt1, B3galt4, B3galt5, B3galt6, B3gat1, B3gat3, B3gnt2, B3gnt3, B3gnt7,
B430305J03Rik, B4galnt1, B4galnt3, B4galnt4, B4galt1, B4galt2, B4galt3, B4galt4, B4galt5, B4galt6, B4galt7, B4gat1, B930094E09Rik, B9d1, B9d2, Babam1, Babam2, Bacc1, Bach2, Bad, Bag1, Bag2, Bag4, Bag5, Bag6,
Bahcc1, Baiap2, Baiap3, Banf1, Bank1, Banp, Bap1, Bard1, Barhl1, Barhl2, Barx1, Basp1, Batf2, Batf3, Baz1a, Baz1b, Baz2a, Baz2b, Bbc3, Bbip1, Bbof1, Bbs1, Bbs10, Bbs12, Bbs4,
Bbs5, Bbs7, Bbs9, Bbx, BC024978, BC025920, BC029722, BC034090, BC035044, BC049762, BC051142, BC106179, Bcam, Bcan, Bcap29, Bcap31, Bcar1, Bcar3, Bcas2, Bcas3, Bcat1, Bcat2, Bccip, Bcdin3d, Bckdha,
Bckdhb, Bckdk, Bcl10, Bcl11a, Bcl11b, Bcl2, Bcl2a1a, Bcl2a1b, Bcl2a1c, Bcl2a1d, Bcl2l1, Bcl2l11, Bcl2l12, Bcl2l13, Bcl2l14, Bcl2l15, Bcl2l2, Bcl3, Bcl6, Bcl7a, Bcl7b, Bcl7c, Bcl9, Bcl9l, Bclaf1,
Bclaf3, Bcr, Bcs1l, Bdh1, Bdnf, Bdp1, Begain, Bend3, Bend4, Bend5, Bend6, Bend7, Bet1, Bet1l, Bfar, Bglap, Bhlhe40, Bhlhe41, Bicc1, Bicd2, Bicdl1, Bid, Bin1, Bin2, Bin3,
Birc2, Birc3, Birc5, Birc6, Bivm, Blcap, Blm, Blmh, Blnk, Bloc1s1, Bloc1s2, Bloc1s4, Bloc1s5, Bloc1s6, Bltp1, Bltp3a, Bltp3b, Blvra, Blvrb, Blzf1, Bmal1, Bmal2, Bmf, Bmi1, Bmp2,
Bmp2k, Bmp7, Bmp8a, Bmper, Bmpr1a, Bmpr2, Bms1, Bmyc, Bnc2, Bnip1, Bnip2, Bnip3, Bnip3l, Bod1, Bod1l, Bok, Bola1, Bola2, Bola3, Boll, Bop1, Bora, Borcs6, Borcs7, Borcs8,
Bpnt1, Bptf, Braf, Brap, Brat1, Brca1, Brca2, Brcc3, Brd1, Brd10, Brd2, Brd3, Brd4, Brd7, Brd8, Brd9, Brf1, Brf2, Bri3, Bri3bp, Brip1, Brix1, Brk1, Brme1, Brms1,
Brms1l, Brox, Brpf1, Brpf3, Brsk1, Brwd1, Bscl2, Bsdc1, Bsg, Bsn, Bspry, Bst1, Bst2, Btaf1, Btbd1, Btbd10, Btbd19, Btbd2, Btbd3, Btbd6, Btbd7, Btbd8, Btbd9, Btc, Btd,
Btf3, Btf3l4, Btg1, Btg2, Btg3, Btk, Btnl9, Btrc, Bub1, Bub1b, Bub3, Bud13, Bud23, Bud31, Bysl, Bzw1, Bzw2, C130050O18Rik, C1d, C1qa, C1qb, C1qbp, C1qc, C1ql1, C1ql4,
C1ra, C1rl, C1s1, C2, C2cd2, C2cd2l, C2cd3, C2cd5, C3, C3ar1, C5ar1, C5ar2, C730034F03Rik, C8g, Ca12, Ca13, Ca2, Ca7, Caap1, Cab39, Cab39l, Cabcoco1, Cabin1, Cables1, Cabp1,
Cabp7, Cabyr, Cacfd1, Cacna1a, Cacna1b, Cacna1c, Cacna1g, Cacna1h, Cacna2d1, Cacna2d2, Cacna2d3, Cacnb1, Cacnb2, Cacnb3, Cacng2, Cacng3, Cactin, Cacul1, Cacybp, Cad, Cadm1, Cadm4, Cadps2, Cage1, Calcoco1,
Calcrl, Cald1, Calhm5, Calhm6, Calm1, Calm2, Calm3, Calr, Calr3, Calr4, Calu, Camk1, Camk1d, Camk2a, Camk2b, Camk2d, Camk2n1, Camk2n2, Camkk1, Camkk2, Camkmt, Caml, Camp, Camsap1, Camsap2,
Camta1, Camta2, Cand1, Cand2, Canx, Cap1, Capn1, Capn10, Capn15, Capn2, Capn3, Capn5, Capn7, Capns1, Caprin1, Caprin2, Capza1, Capza2, Capzb, Card19, Card6, Card9, Carf, Carhsp1, Carinh,
Carm1, Carmil1, Carmil3, Carnmt1, Cars1, Cars2, Cartpt, Casc3, Cask, Caskin1, Caskin2, Casp1, Casp2, Casp3, Casp4, Casp6, Casp7, Casp8, Casp9, Cass4, Cast, Castor1, Castor2, Casz1, Catip,
Catsper2, Catsperd, Catspere2, Catsperg1, Cav1, Cav2, Cavin1, Cbarp, Cbfa2t2, Cbfa2t3, Cbfb, Cbl, Cblc, Cbll1, Cbln1, Cbr3, Cbr4, Cbs, Cbx1, Cbx2, Cbx4, Cbx5, Cbx6, Cbx7, Cbx8,
Cby1, Cc2d1a, Cc2d1b, Ccar1, Ccdc102a, Ccdc107, Ccdc116, Ccdc117, Ccdc12, Ccdc122, Ccdc125, Ccdc126, Ccdc127, Ccdc13, Ccdc134, Ccdc136, Ccdc137, Ccdc138, Ccdc146, Ccdc148, Ccdc149, Ccdc157, Ccdc158, Ccdc159, Ccdc163,
Ccdc167, Ccdc17, Ccdc171, Ccdc174, Ccdc18, Ccdc181, Ccdc186, Ccdc191, Ccdc25, Ccdc28a, Ccdc28b, Ccdc30, Ccdc32, Ccdc34, Ccdc38, Ccdc40, Ccdc43, Ccdc47, Ccdc50, Ccdc51, Ccdc57, Ccdc59, Ccdc6, Ccdc61, Ccdc62,
Ccdc71, Ccdc73, Ccdc74a, Ccdc77, Ccdc85b, Ccdc85c, Ccdc86, Ccdc87, Ccdc88a, Ccdc88b, Ccdc88c, Ccdc9, Ccdc92, Ccdc92b, Ccdc93, Cchcr1, Ccin, Ccl12, Ccl2, Ccl24, Ccl25, Ccl3, Ccl4, Ccl5, Ccl6,
Ccl7, Ccl9, Ccm2, Ccn2, Ccn4, Ccna1, Ccna2, Ccnb1, Ccnb2, Ccnc, Ccnd1, Ccnd2, Ccnd3, Ccndbp1, Ccne1, Ccne2, Ccnf, Ccng1, Ccng2, Ccnh, Ccni, Ccnj, Ccnjl, Ccnk, Ccnl1,
Ccnl2, Ccno, Ccnt1, Ccnt2, Ccny, Ccnyl1, Ccpg1, Ccr1, Ccr3, Ccr4, Ccr5, Ccrl2, Ccs, Ccsap, Ccser1, Ccser2, Cct3, Cct4, Cct5, Cct6b, Cct7, Cct8, Ccz1, Cd109, Cd14,
Cd151, Cd164, Cd164l2, Cd180, Cd1d1, Cd1d2, Cd200r1, Cd207, Cd22, Cd244a, Cd24a, Cd274, Cd276, Cd28, Cd2ap, Cd2bp2, Cd300a, Cd300c2, Cd300e, Cd300lb, Cd300ld, Cd300ld3, Cd300lf, Cd300lg, Cd302,
Cd320, Cd33, Cd36, Cd37, Cd3g, Cd40, Cd44, Cd46, Cd47, Cd48, Cd5, Cd52, Cd53, Cd6, Cd63, Cd68, Cd69, Cd81, Cd82, Cd83, Cd84, Cd86, Cd99l2, Cda, Cdadc1,
Cdan1, Cdc123, Cdc14a, Cdc14b, Cdc16, Cdc20, Cdc23, Cdc25a, Cdc25b, Cdc25c, Cdc26, Cdc27, Cdc34, Cdc37, Cdc37l1, Cdc40, Cdc42, Cdc42bpa, Cdc42bpb, Cdc42bpg, Cdc42ep2, Cdc42ep3, Cdc42ep4, Cdc42se1, Cdc42se2,
Cdc45, Cdc50a, Cdc50b, Cdc5l, Cdc6, Cdc7, Cdc73, Cdca2, Cdca3, Cdca4, Cdca5, Cdca7, Cdca7l, Cdca8, Cdh1, Cdh2, Cdh22, Cdh24, Cdh4, Cdhr4, Cdin1, Cdip1, Cdipt, Cdiptos, Cdk1,
Cdk10, Cdk11b, Cdk12, Cdk13, Cdk14, Cdk15, Cdk16, Cdk17, Cdk18, Cdk19, Cdk2, Cdk20, Cdk2ap1, Cdk2ap2, Cdk4, Cdk5, Cdk5r1, Cdk5rap1, Cdk5rap2, Cdk5rap3, Cdk6, Cdk7, Cdk8, Cdk9, Cdkal1,
Cdkl2, Cdkl3, Cdkl4, Cdkl5, Cdkn1a, Cdkn1b, Cdkn1c, Cdkn2a, Cdkn2aip, Cdkn2b, Cdkn2c, Cdkn2d, Cdnf, Cdon, Cdpf1, Cdr2, Cds1, Cds2, Cdt1, Cdv3, Cdyl, Cdyl2, Ceacam1, Cebpa, Cebpb,
Cebpd, Cebpe, Cebpg, Cebpz, Cebpzos, Cecr2, Celf1, Celf2, Celf5, Celf6, Celsr1, Celsr2, Celsr3, Cemip2, Cenatac, Cenpa, Cenpb, Cenpc1, Cenpe, Cenpf, Cenph, Cenpi, Cenpk, Cenpl, Cenpm,
Cenpn, Cenpo, Cenpp, Cenps, Cenpt, Cenpu, Cenpv, Cenpw, Cenpx, Cep104, Cep112, Cep120, Cep126, Cep128, Cep131, Cep152, Cep162, Cep170, Cep170b, Cep19, Cep192, Cep20, Cep250, Cep290, Cep295,
Cep350, Cep41, Cep44, Cep55, Cep57l1, Cep63, Cep68, Cep70, Cep72, Cep76, Cep78, Cep83, Cep85, Cep85l, Cep89, Cep95, Cep97, Cept1, Cercam, Cerk, Cerkl, Cers1, Cers5, Cers6, Cert1,
Cetn2, Cetn3, Cetn4, Cfap100, Cfap119, Cfap126, Cfap184, Cfap20, Cfap206, Cfap210, Cfap221, Cfap251, Cfap298, Cfap36, Cfap410, Cfap45, Cfap52, Cfap53, Cfap54, Cfap57, Cfap58, Cfap61, Cfap69, Cfap70, Cfap77,
Cfap97, Cfap97d1, Cfdp1, Cfl1, Cfl2, Cflar, Cfp, Cgas, Cggbp1, Cgnl1, Cgref1, Cgrrf1, Chac1, Chac2, Chadl, Chaf1a, Chaf1b, Champ1, Chchd1, Chchd2, Chchd2l2, Chchd3, Chchd4, Chchd5, Chchd6,
Chchd7, Chd1, Chd1l, Chd2, Chd4, Chd6, Chd7, Chd8, Chd9, Chek1, Chek2, Cherp, Chfr, Chic2, Chid1, Chka, Chkb, Chm, Chmp1a, Chmp1b2, Chmp2a, Chmp2b, Chmp3, Chmp4b, Chmp5,
Chmp6, Chmp7, Chn1, Chn2, Chp1, Chpf, Chpf2, Chpt1, Chrac1, Chrm3, Chrnb1, Chrnb2, Chst10, Chst11, Chst12, Chst14, Chst15, Chst2, Chst3, Chst8, Chst9, Chsy1, Chsy3, Chtf18, Chtf8,
Chtop, Chuk, Churc1, Ciao1, Ciao2a, Ciao2b, Ciao3, Ciapin1, Ciart, Cib1, Cibar1, Cic, Cidea, Ciita, Cilk1, Cimap2, Cimip4, Cimip5, Cinp, Cip2a, Cipc, Cirbp, Cirsr, Cisd1, Cisd2,
Cisd3, Cish, Cit, Cited1, Cited2, Ciz1, Ckap2, Ckap2l, Ckap4, Ckap5, Ckb, Cks1b, Cks2, Clasp1, Clasp2, Clasrp, Clba1, Clcc1, Clcf1, Clcn2, Clcn3, Clcn6, Clcn7, Cldn10, Cldn12,
Cldn23, Cldnd1, Clec10a, Clec12a, Clec16a, Clec1b, Clec2d, Clec2l, Clec4a1, Clec4a2, Clec4a3, Clec4a4, Clec4b1, Clec4e, Clec4n, Clec5a, Clec7a, Clic1, Clic4, Clint1, Clip1, Clip2, Clk2, Clk3, Cln3,
Cln5, Cln6, Cln8, Clns1a, Clock, Clp1, Clpb, Clpp, Clptm1, Clptm1l, Clpx, Clspn, Clstn1, Clta, Cltb, Cltc, Cluh, Clybl, Cmah, Cmc1, Cmc2, Cmc4, Cmip, Cmklr1, Cmpk1,
Cmpk2, Cmss1, Cmtm4, Cmtm6, Cmtm7, Cmtm8, Cmtr1, Cmtr2, Cnbd2, Cnbp, Cndp2, Cnep1r1, Cnga3, Cnih2, Cnih3, Cnih4, Cnksr3, Cnn3, Cnnm2, Cnnm3, Cnnm4, Cnot1, Cnot11, Cnot12, Cnot2,
Cnot3, Cnot4, Cnot6, Cnot6l, Cnot7, Cnot8, Cnot9, Cnp, Cnppd1, Cnpy1, Cnpy3, Cnpy4, Cnr1, Cnr2, Cnrip1, Cnst, Cntd1, Cntln, Cntnap1, Cntrob, Coa3, Coa4, Coa5, Coa7, Coa8,
Coasy, Cobl, Cobll1, Cog1, Cog2, Cog3, Cog4, Cog5, Cog7, Cog8, Coil, Col11a2, Col15a1, Col1a1, Col23a1, Col27a1, Col4a1, Col4a2, Col5a1, Col8a2, Col9a3, Colgalt1, Commd1, Commd10, Commd1b,
Commd3, Commd4, Commd5, Commd6, Commd8, Commd9, Comp, Comt, Comtd1, Cop1, Copa, Copb1, Copb2, Cope, Copg2, Coprs, Cops2, Cops3, Cops4, Cops5, Cops7a, Cops7b, Cops8, Cops9, Copz1,
Coq10b, Coq2, Coq4, Coq5, Coq6, Coq7, Coq8a, Coq8b, Coq9, Coro1a, Coro1b, Coro1c, Coro2a, Coro2b, Coro6, Cotl1, Cox10, Cox11, Cox14, Cox15, Cox16, Cox17, Cox18, Cox19, Cox20,
Cox4i1, Cox5a, Cox5b, Cox5b-ps, Cox6a1, Cox6b1, Cox6c, Cox7a2l, Cox7c, Cox8a, Coxfa4, Cp, Cpap, Cpd, Cpeb2, Cpeb3, Cpeb4, Cplane1, Cplane2, Cplx1, Cplx3, Cpne1, Cpne2, Cpne3, Cpne5,
Cpne9, Cpped1, Cpsf1, Cpsf2, Cpsf3, Cpsf4, Cpsf6, Cpsf7, Cpt1a, Cpt2, Cptp, Cr1l, Cracd, Cradd, Cramp1, Crat, Crbn, Crcp, Creb1, Creb3, Creb3l1, Creb3l2, Creb5, Crebl2, Crebrf,
Crebzf, Creld1, Creld2, Crem, Crim1, Crip1, Crip2, Cript, Crk, Crkl, Crlf1, Crlf2, Crlf3, Crls1, Crmp1, Crnkl1, Crocc, Crot, Crtap, Crtc1, Crtc2, Crtc3, Cry1, Cry2, Crygn,
Cryz, Cryzl1, Cryzl2, Cs, Csde1, Cse1l, Csf1, Csf1r, Csf2ra, Csf2rb, Csf2rb2, Csf3r, Csgalnact1, Csgalnact2, Csmd1, Csn2, Csnk1a1, Csnk1d, Csnk1e, Csnk1g1, Csnk1g2, Csnk1g3, Csnk2a1, Csnk2b, Cspg5,
Cspp1, Csrnp2, Csrp1, Csrp2, Cst3, Cst7, Cstad, Cstdc2, Cstf1, Cstf2t, Cstf3, Ctbp1, Ctbp2, Ctc1, Ctcf, Ctdnep1, Ctdp1, Ctdsp1, Ctdsp2, Ctdspl, Ctdspl2, Cth, Ctla2b, Ctla4, Ctnna1,
Ctnna2, Ctnna3, Ctnnb1, Ctnnbip1, Ctnnbl1, Ctnnd1, Ctns, Ctps1, Ctps2, Ctr9, Ctrc, Ctsa, Ctsc, Ctsd, Ctsf, Ctsh, Ctsl, Ctss, Ctsz, Cttnbp2nl, Ctu1, Ctu2, Ctxn1, Ctxn2, Ctxnd1,
Cuedc1, Cuedc2, Cul1, Cul2, Cul3, Cul4a, Cul4b, Cul5, Cul7, Cul9, Cuta, Cutc, Cux1, Cux2, Cwc15, Cwc22, Cwc25, Cwc27, Cwf19l2, Cx3cr1, Cxcl10, Cxcl16, Cxcl2, Cxcl5, Cxcr3,
Cxcr4, Cxcr5, Cxxc1, Cxxc4, Cxxc5, Cyb561, Cyb561a3, Cyb561d1, Cyb561d2, Cyb5a, Cyb5b, Cyb5d1, Cyb5d2, Cyb5r1, Cyb5r3, Cyb5r4, Cyb5rl, Cybb, Cybc1, Cyc1, Cycs, Cyfip1, Cyfip2, Cyhr1, Cyld,
Cyp20a1, Cyp27a1, Cyp39a1, Cyp46a1, Cyp4f16, Cyp4f17, Cyp4v3, Cyp51, Cyren, Cyrib, Cys1, Cysltr1, Cysltr2, Cystm1, Cyth1, Cyth2, Cyth3, Cyth4, Cytip, Czib, D16Ertd472e, D2hgdh, D330020A13Rik, D3Ertd751e, D5Ertd579e,
D8Ertd738e, D930020B18Rik, D930048N14Rik, Daam1, Dab1, Dab2, Dab2ip, Dact1, Dact3, Dad1, Dag1, Dagla, Daglb, Dalrd3, Dand5, Dap, Dap3, Dapk1, Dapk3, Dapp1, Dars2, Daxx, Dazap1, Dazap2, Dazl,
Dbf4, Dbi, Dbil5, Dbn1, Dbndd1, Dbndd2, Dbnl, Dbp, Dbr1, Dbt, Dcaf1, Dcaf10, Dcaf11, Dcaf12, Dcaf13, Dcaf17, Dcaf5, Dcaf6, Dcaf8, Dcakd, Dcbld1, Dcbld2, Dchs1, Dck, Dclk2,
Dclk3, Dclre1a, Dclre1b, Dclre1c, Dcp1a, Dcp1b, Dcp2, Dcph1, Dcps, Dctd, Dctn1, Dctn3, Dctn4, Dctn5, Dctn6, Dctpp1, Dcun1d1, Dcun1d2, Dcun1d4, Dcun1d5, Dda1, Ddah1, Ddah2, Ddb1, Ddb2,
Ddc, Ddhd1, Ddhd2, Ddias, Ddit3, Ddn, Ddost, Ddr1, Ddrgk1, Ddt, Ddx10, Ddx17, Ddx18, Ddx19a, Ddx19b, Ddx20, Ddx21, Ddx24, Ddx25, Ddx27, Ddx31, Ddx39a, Ddx39b, Ddx3x, Ddx4,
Ddx41, Ddx42, Ddx46, Ddx47, Ddx49, Ddx50, Ddx51, Ddx52, Ddx54, Ddx55, Ddx56, Ddx59, Ddx6, Ddx60, Deaf1, Decr1, Decr2, Dedd, Dedd2, Def6, Def8, Defb42, Degs1, Dek, Dele1,
Dennd10, Dennd11, Dennd1a, Dennd1b, Dennd1c, Dennd2a, Dennd2c, Dennd2d, Dennd4a, Dennd4b, Dennd4c, Dennd5a, Dennd5b, Dennd6a, Dennd6b, Denr, Depdc1b, Depdc5, Depdc7, Deptor, Dera, Derl1, Derl2, Derl3, Derpc,
Desi1, Desi2, Det1, Dffa, Dffb, Dgat1, Dgat2, Dgcr2, Dgcr6, Dgcr8, Dgkd, Dgkg, Dgkh, Dgki, Dgkq, Dgkz, Dglucy, Dguok, Dhcr24, Dhcr7, Dhdds, Dhdh, Dhfr, Dhodh, Dhps,
Dhrs1, Dhrs11, Dhrs13, Dhrs3, Dhrs7, Dhrs7b, Dhrs9, Dhtkd1, Dhx15, Dhx16, Dhx29, Dhx30, Dhx32, Dhx33, Dhx34, Dhx35, Dhx36, Dhx37, Dhx38, Dhx40, Dhx57, Dhx58, Dhx8, Dhx9, Diablo,
Diaph1, Diaph2, Diaph3, Dicer1, Dido1, Dimt1, Dio2, Dio3, Dip2a, Dip2c, Dipk1a, Dipk1b, Dipk2a, Diras2, Dis3, Dis3l, Dis3l2, Disc1, Disp1, Disp2, Dixdc1, Dkc1, Dlat, Dlc1, Dld,
Dlec1, Dlg1, Dlg4, Dlgap1, Dlgap2, Dlgap3, Dlgap4, Dlgap5, Dlk1, Dlk2, Dll1, Dll3, Dll4, Dlst, Dlx2, Dlx4, Dmac1, Dmac2, Dmac2l, Dmap1, Dmpk, Dmrta2, Dmrtb1, Dmrtc2, Dmtf1,
Dmwd, Dmxl1, Dmxl2, Dna2, Dnaaf1, Dnaaf10, Dnaaf19, Dnaaf4, Dnaaf5, Dnah14, Dnah2, Dnah7a, Dnah9, Dnai1, Dnai2, Dnai3, Dnai4, Dnai7, Dnaja1, Dnaja2, Dnaja3, Dnaja4, Dnajb1, Dnajb11, Dnajb12,
Dnajb14, Dnajb2, Dnajb4, Dnajb5, Dnajb6, Dnajb9, Dnajc1, Dnajc10, Dnajc11, Dnajc13, Dnajc15, Dnajc16, Dnajc17, Dnajc19, Dnajc2, Dnajc21, Dnajc24, Dnajc25, Dnajc27, Dnajc3, Dnajc30, Dnajc4, Dnajc5, Dnajc6, Dnajc7,
Dnajc8, Dnal1, Dnal4, Dnali1, Dnase1l1, Dnase1l3, Dnase2a, Dner, Dnhd1, Dnlz, Dnm2, Dnmbp, Dnmt1, Dnmt3a, Dnmt3b, Dnmt3l, Dnpep, Dnph1, Dnttip1, Dnttip2, Doc2a, Dock1, Dock10, Dock3, Dock4,
Dock5, Dock6, Dock7, Dock8, Dock9, Dohh, Dok1, Dok2, Dok7, Dolk, Dolpp1, Donson, Dop1a, Dop1b, Dot1l, Dpagt1, Dpcd, Dpep2, Dpf1, Dpf2, Dpf3, Dph1, Dph2, Dph3, Dph5,
Dph6, Dph7, Dpm1, Dpm2, Dpm3, Dpp7, Dpp8, Dpp9, Dpy19l1, Dpy19l4, Dpy30, Dpysl2, Dpysl3, Dr1, Dram1, Dram2, Drap1, Draxin, Drc10, Drc12, Drc2, Drc3, Drc4, Drc8, Drd2,
Drg2, Drosha, Dscaml1, Dscc1, Dse, Dsg2, Dsn1, Dsp, Dst, Dstn, Dstyk, Dtd2, Dtl, Dtnb, Dtnbp1, Dtwd1, Dtwd2, Dtx2, Dtx3, Dtx3l, Dtx4, Dtymk, Dus1l, Dus2, Dus4l,
Dusp1, Dusp10, Dusp11, Dusp12, Dusp13, Dusp14, Dusp16, Dusp18, Dusp19, Dusp2, Dusp22, Dusp3, Dusp4, Dusp5, Dusp6, Dusp7, Dut, Dux, Dvl1, Dvl2, Dvl3, Dxo, Dym, Dync1h1, Dync1i2,
Dync1li1, Dync2h1, Dync2i1, Dync2li1, Dynll1, Dynll2, Dynlrb1, Dynlrb2, Dynlt1, Dynlt2b, Dynlt4, Dyrk1a, Dyrk1b, Dyrk2, Dyrk3, Dzank1, Dzip1, Dzip3, E030030I06Rik, E130114P18Rik, E2f1, E2f2, E2f3, E2f5, E2f7,
E2f8, Eaf1, Eaf2, Eapp, Ears2, Ebag9, Ebf1, Ebf3, Ebf4, Ebi3, Ebna1bp2, Ebp, Ebpl, Ecd, Ece1, Ece2, Ecel1, Ech1, Echdc1, Echdc3, Echs1, Eci1, Eci2, Ecpas, Ecsit,
Ect2, Eda, Edc3, Edc4, Eddm13, Edem1, Edem2, Edem3, Edf1, Edil3, Edn1, Ednrb, Edrf1, Eea1, Eed, Eef1a1, Eef1akmt1, Eef1akmt2, Eef1akmt3, Eef1akmt4, Eef1b2, Eef1d, Eef1g, Eef2, Eef2k
